carbon dioxide transmembrane transport
Macaca mulatta, Gene Ontology annotations

The process in which carbon dioxide (CO2) is transported across a membrane.

Identifier: GO:0035378
Synonyms: carbon dioxide membrane transport
Parent terms: is a carbon dioxide transport; is a transmembrane transport
Aspect: biological process
Evidence codes: IEA electronic annotation

Genes annotated directly: involved in, IEA (4):
- O77608
- RHAG (Rh associated glycoprotein)
- RHBG (Rh family B glycoprotein)
- RHCG (Rh family C glycoprotein)
